Organism: Danio rerio
Source: Alliance of Genome Resources disease annotations
Evidence codes: IEA electronic annotation

Associated genes (5):
- mhc2dab (major histocompatibility complex class II DAB gene): implicated via orthology, IEA based on HLA-DQB1 (Hsa)
- mhc2d8.45b1 (major histocompatibility complex class II d8.45b1): implicated via orthology, IEA based on HLA-DQB1 (Hsa)
- mhc2dgb (major histocompatibility complex class II DGB gene): implicated via orthology, IEA based on HLA-DQB1 (Hsa)
- mhc2dcb (major histocompatibility complex class II DCB gene): implicated via orthology, IEA based on HLA-DQB1 (Hsa)
- mhc2dbb (major histocompatibility complex class II DBB gene): implicated via orthology, IEA based on HLA-DQB1 (Hsa)

Disease: small fiber neuropathy
A neuropathy that solely or predominantly affects small myelinated A-delta (Aδ) fibers and unmyelinated C fibers resulting in sensory changes, autonomic dysfunction, or both. Common symptoms include burning, sharp and/or deep pain, allodynia, hyperalgesia, thermal and pinprick hypoesthesia, dry mouth, dry eyes, constipation, bladder incontinence, orthostatic dizziness, sexual dysfunction, red or white skin discoloration, or trouble sweating.
Identifier: DOID:0070701
Synonyms: SFN; small fiber neuropathies; Small Fibre Neuropathies; Small Fibre Neuropathy; small nerve fiber neuropathy
Parent terms: is a neuropathy
